Relations of Homo sapiens THBS1 in curated interaction databases, through Pathway Commons

THBS1 interacts with AGO3 (BioGRID) [PMID 33961781]; APP (BioGRID) [PMID 19542224]; ATG7 (BioGRID) [PMID 33961781]; BGN (BioGRID) [PMID 19542224]; BTLA (BioGRID) [PMID 33961781]; CALCR (BioGRID) [PMID 12147682]; CALR (HPRD) [PMID 12147682]; CD36 (HPRD) [PMID 10772961]; CD47 (BIND/HPRD) [PMID 9169439, 15700281]; CFC1 (BioGRID) [PMID 33961781]; CFH (HPRD) [PMID 15634279]; CGAS (BioGRID) [PMID 30471916]; COL11A1 (BioGRID) [PMID 19542224]; COL18A1 (BioGRID) [PMID 19542224]; COL1A1 (BioGRID/HPRD) [PMID 3571333, 19542224]; COL2A1 (BioGRID/HPRD) [PMID 3571333]; COL3A1 (BioGRID/HPRD) [PMID 3571333]; COL4A1 (BioGRID) [PMID 3571333]; COL5A1 (BioGRID/HPRD) [PMID 3571333, 6693501]; COL6A1 (BioGRID) [PMID 19542224]; COL7A1 (BioGRID/HPRD) [PMID 9840442, 18254948]; CORO1A (HPRD) [PMID 10749676]; CTSG (HPRD) [PMID 8408036]; CYLD (BioGRID) [PMID 31067453]; D2HGDH (BioGRID) [PMID 33961781].
THBS1 interacts with DCN (HPRD) [PMID 9328841]; DCTN3 (BioGRID) [PMID 33961781]; DDX31 (IntAct/BioGRID) [PMID 28514442, 33961781]; DHFR (BioGRID/HPRD) [PMID 10749676, 33961781]; DISC1 (IntAct/BioGRID) [PMID 29961565]; DNAJB9 (BioGRID) [PMID 33961781]; DYRK1A (IntAct) [PMID 35914814]; EBF2 (BioGRID) [PMID 33961781]; EEF1AKMT3 (BioGRID) [PMID 33961781]; ELANE (BioGRID/HPRD) [PMID 8463250]; ELAVL1 (BioGRID) [PMID 19322201]; ESR2 (BioGRID) [PMID 29509190]; F2 (BioGRID/HPRD) [PMID 2435757]; FBN2 (BioGRID) [PMID 18254948]; FCGRT (IntAct/BioGRID) [PMID 28514442, 33961781]; FGA (BioGRID/HPRD) [PMID 9867861]; FGF2 (BioGRID) [PMID 17996481]; FN1 (IntAct/BioGRID/HPRD) [PMID 11773026, 12527107, 18042364, 19542224]; FNDC5 (BioGRID) [PMID 33961781]; GNG8 (BioGRID) [PMID 33961781]; H3C1 (IntAct/BioGRID) [PMID 29568061]; H3C10 (IntAct/BioGRID) [PMID 29568061]; H3C11 (IntAct/BioGRID) [PMID 29568061]; H3C12 (IntAct/BioGRID) [PMID 29568061]; H3C2 (IntAct/BioGRID) [PMID 29568061].
THBS1 interacts with H3C3 (IntAct/BioGRID) [PMID 29568061]; H3C4 (IntAct/BioGRID) [PMID 29568061]; H3C6 (IntAct/BioGRID) [PMID 29568061]; H3C7 (IntAct/BioGRID) [PMID 29568061]; H3C8 (IntAct/BioGRID) [PMID 29568061]; HRG (HPRD) [PMID 6438154]; HSP90AA1 (BioGRID) [PMID 31273033]; HTRA1 (IntAct) [PMID 29572155]; IGFBP5 (BIND/BioGRID/HPRD) [PMID 10698186, 15700281]; INSIG1 (BioGRID) [PMID 32322062]; INSIG2 (BioGRID) [PMID 32322062]; IQCB1 (IntAct/BioGRID) [PMID 21565611]; ITGA3 (HPRD) [PMID 11358957]; ITGA4 (HPRD) [PMID 11980922]; ITGAV (BIND/BioGRID/HPRD) [PMID 2478219, 14963009, 15700281]; ITGB1 (BioGRID/HPRD) [PMID 11358957, 11980922, 14963009]; ITGB3 (BioGRID/HPRD) [PMID 2478219, 14963009]; JAG1 (BioGRID/HPRD) [PMID 15258909, 18254948]; KLK15 (BioGRID) [PMID 33961781]; KNG1 (HPRD) [PMID 9459346]; LAMB3 (BioGRID/HPRD) [PMID 9840442, 18254948]; LGALS1 (BioGRID/HPRD) [PMID 12527107, 33961781]; LRP1 (BioGRID/HPRD) [PMID 7775583, 9045712, 14991768]; LRP2 (BioGRID) [PMID 7775583]; LRP5 (HPRD) [PMID 7775583].
THBS1 interacts with LRRC31 (BioGRID) [PMID 33005030]; LY86 (BioGRID) [PMID 33961781]; LYPD4 (BioGRID) [PMID 33961781]; LYZL1 (BioGRID) [PMID 33961781]; MFAP4 (BioGRID) [PMID 33961781]; MMP2 (BioGRID/HPRD) [PMID 10900205]; MMP9 (BioGRID/HPRD) [PMID 10900205]; MTDH (BioGRID) [PMID 22199357]; MYH9 (BioGRID) [PMID 34635636]; NEK4 (IntAct/BioGRID) [PMID 25798074]; NPAS1 (BioGRID) [PMID 33961781]; NR3C1 (BioGRID) [PMID 31182584]; OPTC (BioGRID) [PMID 33961781]; PDGFB (BioGRID/HPRD) [PMID 9334164]; PI15 (BioGRID) [PMID 33961781]; PLEK (IntAct) [PMID 19722192]; PLG (BioGRID/HPRD) [PMID 2522013, 6438154]; PLSCR1 (BioGRID) [PMID 18254948]; PRG2 (BioGRID) [PMID 33961781]; PSG11 (BioGRID) [PMID 33961781]; PSMD4 (BioGRID) [PMID 15095410]; RFXANK (BioGRID) [PMID 33961781]; RYBP (IntAct) [PMID 34316702]; SAP18 (BioGRID) [PMID 33961781]; SCARB2 (BioGRID/HPRD) [PMID 9478926].
THBS1 interacts with SCRN3 (BioGRID) [PMID 33961781]; SIRPD (BioGRID) [PMID 33961781]; SOX2 (IntAct/BioGRID) [PMID 23667531]; SPARC (HPRD) [PMID 2745554]; SPP1 (HPRD) [PMID 12527107]; TFPI (BioGRID/HPRD) [PMID 10922378]; TGFB1 (IntAct/BioGRID/HPRD) [PMID 1550960, 15864306]; TGM2 (BioGRID) [PMID 19542224]; TGOLN2 (BioGRID) [PMID 35696571]; THBS2 (IntAct/BioGRID) [PMID 28514442, 33961781]; THBS3 (IntAct/BioGRID) [PMID 26186194, 28514442, 33961781]; TNFAIP6 (IntAct/HPRD) [PMID 16006654, 18042364]; TNFRSF11B (HPRD) [PMID 15799029]; TUBA1A (IntAct/BioGRID) [PMID 29568061]; TUBB (IntAct/BioGRID) [PMID 20360068]; UBXN6 (BioGRID) [PMID 33961781]; VEGFA (IntAct/DIP) [PMID 19805200]; VIRMA (BioGRID) [PMID 29507755]; VTN (HPRD) [PMID 12527107]; WDR5 (BioGRID) [PMID 33022573]; WEE2-AS1 (BioGRID) [PMID 36123327]; WWP2 (BioGRID) [PMID 35331737]; YAP1 (BioGRID) [PMID 25796446]; ZBED10P (BioGRID) [PMID 33961781]; ZNF252P-AS1 (BioGRID) [PMID 33961781].
THBS1 is in a complex with ITGA3 (CORUM) [PMID 11358957]; ITGA4 (CORUM) [PMID 11980922]; ITGAV (CORUM) [PMID 2478219]; ITGB1 (CORUM) [PMID 11358957, 11980922]; ITGB3 (CORUM) [PMID 2478219].